Organism: Homo sapiens
Source: DGIdb

Targets (31):
- ADAMTSL4-AS1 (ADAMTSL4 antisense RNA 1): DTC
- ALDH1A1 (aldehyde dehydrogenase 1 family member A1): DTC
- ALOX12 (arachidonate 12-lipoxygenase, 12S type): DTC
- ALOX15 (arachidonate 15-lipoxygenase): DTC
- ATAD5 (ATPase family AAA domain containing 5): DTC
- BAZ2B (bromodomain adjacent to zinc finger domain 2B): DTC
- BLM (BLM RecQ like helicase): DTC
- CCR6 (C-C motif chemokine receptor 6): DTC
- EHMT2 (euchromatic histone lysine methyltransferase 2): DTC
- FEN1 (flap structure-specific endonuclease 1): DTC
- GMNN (geminin DNA replication inhibitor): DTC
- HKDC1 (hexokinase domain containing 1): DTC
- HPGD (15-hydroxyprostaglandin dehydrogenase): DTC
- HTT (huntingtin): DTC
- IDH1 (isocitrate dehydrogenase (NADP(+)) 1): DTC
- KAT2A (lysine acetyltransferase 2A): DTC
- KDM4A (lysine demethylase 4A): DTC
- KDM4E (lysine demethylase 4E): DTC
- MAPT (microtubule associated protein tau): DTC
- NPSR1 (neuropeptide S receptor 1): DTC
- PIN1 (peptidylprolyl cis/trans isomerase, NIMA-interacting 1): DTC
- PLK1 (polo like kinase 1): DTC
- POLH (DNA polymerase eta): DTC
- POLI (DNA polymerase iota): DTC
- PTBP1 (polypyrimidine tract binding protein 1): DTC
- RAPGEF4 (Rap guanine nucleotide exchange factor 4): DTC
- SMAD3 (SMAD family member 3): DTC
- THRB (thyroid hormone receptor beta): DTC
- USP1 (ubiquitin specific peptidase 1): DTC
- VDR (vitamin D receptor): DTC
- WRN (WRN RecQ like helicase): DTC

Compound: SJ000044511
